Organism: Homo sapiens
Source: DGIdb

Targets (41):
- ADAMTSL4-AS1 (ADAMTSL4 antisense RNA 1): DTC
- ALOX15 (arachidonate 15-lipoxygenase): DTC
- ALOX15B (arachidonate 15-lipoxygenase type B): DTC
- AR (androgen receptor): DTC
- BAZ2B (bromodomain adjacent to zinc finger domain 2B): DTC
- CYP3A4 (cytochrome P450 family 3 subfamily A member 4): DTC
- ESR1 (estrogen receptor 1): DTC
- FASN (fatty acid synthase): DTC
- GALK1 (galactokinase 1): DTC
- GMNN (geminin DNA replication inhibitor): DTC
- GZMB (granzyme B): DTC
- HPGD (15-hydroxyprostaglandin dehydrogenase): DTC
- HSD17B10 (hydroxysteroid 17-beta dehydrogenase 10): DTC
- HSP90AA1 (heat shock protein 90 alpha family class A member 1): DTC
- HSPA8 (heat shock protein family A (Hsp70) member 8): DTC
- HTT (huntingtin): DTC
- IDH1 (isocitrate dehydrogenase (NADP(+)) 1): DTC
- KAT2A (lysine acetyltransferase 2A): DTC
- KDM4A (lysine demethylase 4A): DTC
- MAPT (microtubule associated protein tau): DTC
- NAPEPLD (N-acyl phosphatidylethanolamine phospholipase D): inhibitor; GuideToPharmacology
- NFE2L2 (NFE2 like bZIP transcription factor 2): DTC
- NPY1R (neuropeptide Y receptor Y1): DTC
- PAX8 (paired box 8): DTC
- PLK1 (polo like kinase 1): DTC
- POLB (DNA polymerase beta): DTC
- POLH (DNA polymerase eta): DTC
- PPARD (peroxisome proliferator activated receptor delta): DTC
- RAPGEF3 (Rap guanine nucleotide exchange factor 3): DTC
- RAPGEF4 (Rap guanine nucleotide exchange factor 4): DTC
- RORC (RAR related orphan receptor C): DTC
- SMAD3 (SMAD family member 3): DTC
- SUMO1 (small ubiquitin like modifier 1): DTC
- SUMO2 (small ubiquitin like modifier 2): DTC
- THRB (thyroid hormone receptor beta): DTC
- TP53 (tumor protein p53): DTC
- TSHR (thyroid stimulating hormone receptor): DTC
- USP1 (ubiquitin specific peptidase 1): DTC
- USP2 (ubiquitin specific peptidase 2): DTC
- VCP (valosin containing protein): DTC
- VDR (vitamin D receptor): DTC

Compound: HEXACHLOROPHENE
